# KLF9 (KLF transcription factor 9)

Organism: Homo sapiens
Source: ChEA3 tissue library, muscle
Content: genes co-expressed with the factor in samples of this tissue

Co-expressed genes (300):
FKBP5, TXNIP, SYNPO2, GLUL, MTMR10, CALCOCO2, HLF, SESN1, THRB, MBNL1, FOXO3, CEP68, LONRF2, CPEB3, EZH1, N4BP2L1, VEZF1, SORBS1, CUL4A, C1orf21, SLC49A4, NXPE3, SOS2, ZFYVE9, AR,
SLC7A2, ZNF25, PPM1A, GHR, FBXO34, ZBTB16, LRRC2, EGLN1, OSBPL11, AFF1, BCL2, PPP1CB, ATP1A2, CIPC, FBXO32, SMARCA2, PIK3CB, KAT2B, ASB8, BCL6, ARMC8, EIF4E3, SATB1, TAPT1, DAPK2,
KLHL27, ZYG11B, PHF20, NAA30, KPNA4, SIX1, USP25, KIAA0408, MTUS1, EPM2A, ACSL1, HDAC4, DPP8, PCBD2, SUCLG2, LMOD3, PER3, FYCO1, NR3C2, KLF15, JPH1, PTPN3, FOXO1, CUL5, RPS6KA3,
RNF144B, EXOC8, FBXL17, FOXN3, MBP, TXLNB, RCOR3, PRKCQ, CLIP1, MPP7, CYTH1, PHKA1, MYOT, PPM1B, UBR3, MYPN, ANKRD39, PER2, WWP1, UBE2G1, RORC, GPD1L, FEM1A, USP38, COQ7,
LPIN1, VSIG10, NRDC, CAB39, IP6K3, TRDN, SMYD4, MKNK2, CLIC5, PYGM, STAT5B, DCAF6, SAR1B, CLPX, ART3, USP13, ANKRD40, RAB21, RPP14, VWA8, KPNA3, OSBPL1A, DEPTOR, SFMBT1, COQ8A,
ATG14, GIMAP5, LYRM7, NR1D2, PALMD, ANKRD23, MYBPC1, CASTOR3P, PRKN, RORA, SVIL, ACADL, KBTBD12, AMPD1, RAF1, PRKAR2A, RBFOX1, CLIP4, CLCN4, ZNF41, UBE2QL1, C10orf71, SYNM, ALDH1L1, TRMT2B,
TADA2B, PYGO1, NDUFS1, ACSS1, FXR1, CNST, TBC1D4, ASB15, ZNF438, KLHDC1, PDLIM3, CLASP2, CD38, BICRAL, EEF2K, DTNA, ZBTB44, GCFC2, TENT5C, ALDH5A1, CBX7, HSDL2, AC013461.1, EYA4, MYOM2,
C22orf39, SIX4, RPL3L, PARVB, CHRNA10, CACNA1S, TBX15, FBXO31, MOB3B, PLA2G4C, TMT1A, RC3H1, TSPYL1, DCAF8, F8, FAN1, CNOT4, FAM107A, NRG4, PPARA, AKAP19, UBE2D1, UBE2D4, EEPD1, MTERF4,
FAM185A, KIF1B, PDE4D, KDM7A, UCP3, NFIA, ASB14, SLAIN2, RNF157, ADCY2, LONRF1, CACNA2D3, CCSER2, MAPT, CAMK2G, FHL1, ACAT1, KCNJ11, MID2, PDK4, REV1, CNBP, FBXO40, GPR157, MLYCD,
DIP2C, HECTD1, PPP3CC, ALDH6A1, LMOD2, ZFAND5, GIMAP8, PHKB, ARHGEF6, APPL1, ESR1, PHKG1, ETFDH, PGM1, TLE1, B3GNT5, PATJ, PPTC7, TBC1D8, ART1, DDX59, MLXIP, NUDT19, PTGR2, P2RY2,
KLHL33, FHIP1A, MAVS, PLCL1, BOLL, HIVEP2, BCL2L13, OTUD7B, UBE3B, ZCCHC2, POLR3E, NFATC1, RALGAPA2, PDE7A, ARRDC2, TPO, TMEM233, DOP1B, SPARCL1, CSDE1, GID4, ADHFE1, ACOX1, TMEM170B, MAOB,
RNF141, ACACB, SGCG, HSPA2, PFKFB1, HECA, SRRD, PKIA, VAPB, GPHN, GFM1, TMLHE, MYOZ1, TACC2, TMEM38A, CEP85, CARINH, BKGD, DGLUCY, PLEKHF1, ASB4, HMCN2, IL6R, ZNF33A, ACADSB
